Organism: Drosophila melanogaster
Source: Gene Ontology annotations
Aspect: biological process
Evidence codes: IDA direct assay; IMP mutant phenotype

Genes annotated directly (1):
- wls (wntless): involved in, IDA (occurs in neuromuscular junction) PMID:19837038; IMP (occurs in neuromuscular junction) PMID:19837038

GO term: trans-synaptic signaling via exosome
Transynaptic signaling in which the ligand is carried across the synapse by an exosome.
Identifier: GO:0099157
Synonyms: exosome mediated transynaptic signalling; trans-synaptic signalling via exosome
Parent terms: is a cell-cell signaling via exosome; is a trans-synaptic signaling
